# exosome (RNase complex)

Organism: Canis lupus familiaris
Source: Gene Ontology annotations
Aspect: cellular component
Evidence codes: IBA biological aspect of ancestor; IEA electronic annotation

A ribonuclease complex that has 3-prime to 5-prime exoribonuclease activity and possibly endoribonuclease activity, producing 5-prime-phosphomonoesters. Participates in a multitude of cellular RNA processing and degradation events preventing nuclear export and/or translation of aberrant RNAs. Restricted to processing linear and circular single-stranded RNAs (ssRNA) only. RNAs with complex secondary structures may have to be unwound or pre-processed by co-factors prior to entering the complex, esp if the 3-prime end is structured.

Genes annotated directly (2):
- C1D (C1D nuclear receptor corepressor): part of, IBA; IEA
- MTREX (Mtr4 exosome RNA helicase): colocalizes with, IEA

Genes annotated directly: part of, IEA (11):
- EXOSC9 (exosome component 9)
- ZFC3H1 (zinc finger C3H1-type containing)
- DIS3L (DIS3 like exosome 3'-5' exoribonuclease)
- EXOSC4 (exosome component 4)
- EXOSC7 (exosome component 7)
- EXOSC1 (exosome component 1)
- A0A8I3MSL0
- EXOSC8 (exosome component 8)
- EXOSC10 (exosome component 10)
- EXOSC2 (exosome component 2)
- EXOSC3 (exosome component 3)

Further genes annotated to more specific terms (6):
- CARHSP1 (calcium regulated heat stable protein 1)
- DIS3 (DIS3 homolog, exosome endoribonuclease and 3'-5' exoribonuclease)
- EXOSC5 (exosome component 5)
- EXOSC6 (exosome component 6)
- NVL (nuclear VCP like)
- WDR74 (WD repeat domain 74)

Identifier: GO:0000178
Synonyms: exosome (ribonucleasease complex); exosome multienzyme ribonuclease complex
Parent terms: is a exoribonuclease complex; part of intracellular anatomical structure
Child terms with annotated genes: nuclear exosome (RNase complex) (14); cytoplasmic exosome (RNase complex) (12)
